# lactation

Organism: Mus musculus
Source: miEAA, miRPathDB GO Biological process mature

microRNAs (18):
mmu-miR-1264-3p, mmu-miR-135a-5p, mmu-miR-135b-5p, mmu-miR-1905, mmu-miR-1936, mmu-miR-23a-3p, mmu-miR-23b-3p, mmu-miR-34b-3p, mmu-miR-34c-5p, mmu-miR-449a-5p, mmu-miR-449b, mmu-miR-449c-5p, mmu-miR-484, mmu-miR-490-3p, mmu-miR-501-5p, mmu-miR-511-5p, mmu-miR-532-5p, mmu-miR-582-5p
